Disease: primary cerebellar degeneration
Species: Xenopus laevis
Database: Alliance of Genome Resources disease annotations
Description: A heterogenous group of degenerative syndromes marked by progressive cerebellar dysfunction either in isolation or combined with other neurologic manifestations. Sporadic and inherited subtypes occur. Inheritance patterns include autosomal dominant, autosomal recessive, and X-linked.
Identifier: DOID:9277
Synonyms: corticostriatal spinal degeneration; corticostriatal-spinal degenerations; Early Onset Cerebellar Ataxia; Familial Spinocerebellar Degeneration; familial spinocerebellar degenerations; Hereditary Spinocerebellar Degeneration
Parent terms: is a neurodegenerative disease; is a cerebellar disease; is a spinal cord disease; is a Nervous System Heredodegenerative Disorders
Child terms with annotated genes: infantile cerebellar-retinal degeneration (2); neurodevelopmental disorder with cerebellar atrophy and motor dysfunction (1); cerebellar atrophy, developmental delay, and seizures (1); cerebellar atrophy with seizures and variable developmental delay (2); autosomal recessive spinocerebellar ataxia 2 (2); autosomal recessive spinocerebellar ataxia 19 (2); Galloway-Mowat syndrome (12); cerebellar atrophy, visual impairment, and psychomotor retardation (2); Friedreich ataxia (3); olivopontocerebellar atrophy (11); Spinocerebellar Ataxias (176)
Evidence codes: IEA electronic annotation

Associated genes (14):
- cacna1a.L (calcium channel, voltage-dependent, P/Q type, alpha 1A subunit L homeolog): marker via orthology, IEA based on CACNA1A (Hsa) | implicated via orthology, IEA based on CACNA1A (Hsa)
- cacna1a.S (calcium channel, voltage-dependent, P/Q type, alpha 1A subunit S homeolog): implicated via orthology, IEA based on CACNA1A (Hsa) | marker via orthology, IEA based on CACNA1A (Hsa)
- optn.L (optineurin L homeolog): marker via orthology, IEA based on OPTN (Hsa)
- prkcg.L (protein kinase C gamma L homeolog): implicated via orthology, IEA based on PRKCG (Hsa)
- ppp2r2b.L (protein phosphatase 2 regulatory subunit B, beta L homeolog): implicated via orthology, IEA based on PPP2R2B (Hsa)
- atxn10.L (ataxin 10 L homeolog): implicated via orthology, IEA based on ATXN10 (Hsa)
- sil1.L (SIL1 nucleotide exchange factor L homeolog): implicated via orthology, IEA based on SIL1 (Hsa)
- casp7.L (caspase 7 L homeolog): implicated via orthology, IEA based on CASP7 (Hsa)
- tbp.S (TATA-box binding protein S homeolog): implicated via orthology, IEA based on TBP (Hsa)
- ppp2r2b.S (protein phosphatase 2 regulatory subunit B, beta S homeolog): implicated via orthology, IEA based on PPP2R2B (Hsa)
- optn.S (optineurin S homeolog): marker via orthology, IEA based on OPTN (Hsa)
- prkcg.S (protein kinase C gamma S homeolog): implicated via orthology, IEA based on PRKCG (Hsa)
- tbp.L (TATA-box binding protein L homeolog): implicated via orthology, IEA based on TBP (Hsa)
- casp7.S (caspase 7 S homeolog): implicated via orthology, IEA based on CASP7 (Hsa)

Further genes annotated to more specific terms (187):
samd9l.L thap11.L ifng.S afg3l2.L atcay.L xrcc1.S stub1.L eef2.L syt14.S syne1.L pnpla6.L stub1.S pld3.L mre11.L osgep.S nkx6-2.L atxn3.S emc1.S vamp1.L pmpca.S l2hgdh.L xrcc1.L gdap2.S abcb7.L twnk.L
camta1.S polg2.L pmpca.L ttbk2.S trpc3.L pld3.S vps41.S sptbn2.S atg7.L chp1.S atxn2.S nup133.L top1mt.L setx.L fat2.S aco2.L atp8a2.L atp2b3.S itm2b.L hdac4.S ccdc88c.L atxn2.L vps41.L thg1l.L syt14.L
rpgrip1l.L rfc1.L pcna.S caprin1.L vwa3b.L chp1.L brf1.S atxn7.L sacs.L bax.L syne1.S atg5.L atxn1.L atxn3.L tpp1.L atxn1.S agtr1.L dab1.L gemin5.L bax.S pcna.L pnpt1.S wdr81.L atp2b3.L wdr73.L
fgf14.L polg.L ca8.L ca8.S trpc3.S cacnb4.S uba5.S snx14.L pik3r5.L cacna2d2.L fxn.L tprkb.L grm1.S sptbn2.L slc1a3.S yrdc.L cacna1g.S atn1.L elovl4.S dnajc19.L polr3b.S rab3a.L nup107.S tdp2.S brf1.L
tprkb.S coq4.L fat2.L vldlr.S slc1a3.L atcay.S becn1.L kcnd3.S pnpla6.S vps13d.L grm1.L pik3r5.S nop56.L dab1.S aptx.L rab3a.S atn1.S zfhx3.S dnmt1.L zfhx3.L vldlr.L atxn7.S elovl4.L itpr1.S caprin1.S
ift140.L rnf216.L vamp1.S nup133.S agtr1.S camta1.L kif1c.S pum1.L rubcn.L ccdc88c.S cacnb4.L il6.L aco2.S frmd4a.S coq8a.L ano10.L atm.L osgep.L pnkp.S ttpa.L ttbk2.L emc1.L msto1.L coa7.S eef2.S
scyl1.L dnmt1.S yrdc.S coa7.L mtpap.L pum1.S cwf19l1.L nkx6-2.S slc9a1.L mars2.L cacna2d2.S slc9a1.S thap11.S cacna1g.L lage3.L elovl5.L grid2.S hdac4.L prdx3.S coq8a.S itpr1.L prdx3.L elovl5.S frmd4a.L il6.S
kcnma1.L kcnd3.L tardbp.L pitrm1.L ifng.L polg2.S nptx1.L tp53rk.S tdp1.L eef2.2.S tardbp.S fgf14.S
